Organism: Candida albicans SC5314
Source: Gene Ontology annotations
Aspect: biological process
Evidence codes: IBA biological aspect of ancestor; IEA electronic annotation; IMP mutant phenotype

Genes annotated directly (4):
- BRO1 (Bro1p): acts upstream of or within, IMP PMID:15590834
- PEP7 (Pep7p): acts upstream of or within, IMP PMID:17005990
- SNF7 (ESCRT-III subunit protein): acts upstream of or within, IMP PMID:15590834; IMP PMID:20026677
- VPS4 (AAA family ATPase): acts upstream of or within, IMP PMID:15590834

Genes annotated directly: acts upstream of or within, IEA (4):
- CSU57
- VPS22 (ESCRT-II subunit protein)
- VPS28 (ESCRT-I subunit protein)
- VPS36 (ESCRT-II subunit protein)

Genes annotated directly: involved in, IBA (5):
- CAALFM_C402670WA (beclin 1)
- CAALFM_C502830WA (uncharacterized protein)
- VPS15 (ubiquitin-binding serine/threonine protein kinase)
- VPS2 (ESCRT-III subunit protein)
- VPS24 (ESCRT-III subunit protein)

Further genes annotated to more specific terms (11):
CAALFM_C111920WA, CAALFM_C402920WA, CAALFM_C405160CA, CAALFM_C602180WA, CAALFM_C703970CA, CAALFM_CR03130WA, CTA1, GGA2, HSE1, VPS20, VPS27

GO term: late endosome to vacuole transport
The directed movement of substances from late endosomes to the vacuole. In yeast, after transport to the prevacuolar compartment, endocytic content is delivered to the late endosome and on to the vacuole. This pathway is analogous to endosome to lysosome transport.
Identifier: GO:0045324
Parent terms: is a vacuolar transport; is a vesicle-mediated transport
Child terms with annotated genes: late endosome to vacuole transport via multivesicular body sorting pathway (20)
